Organism: Danio rerio
Source: FishEnrichr library Anatomy GeneRIF
Set type: genes linked to the term through PubMed papers that mention both

Genes (674):
scn1bb cdh5 myd88 mir27b pax4 kremen1 traf2a valopa col12a1a cyp11a1.1 osbpl2a trpv4 tph2 foxo3a pmaip1 irf8 myo1b aldh8a1 gas7a chm hspb7 kcng4b hps5 anxa4 grid2
cdk5 lepa nkx2.4b kcnh6a anos1b nr2e3 dmd asic2 rnf2 parp3 pax3b nlk2 sec61a1a crip2 dre-mir-137-1 gli2b olig2 tcf7l2 otx2b akap12b fgf5 oc90 fabp2 wnt1 sema3d
itgb1a fdx1b grhl3 pax6b frem1a npas4l cldnb cyp1a aplnra ntrk3a mmp15b ntn4 aurkb foxa2 clrn1 pcdh17 slc3a2a rac3b slc26a4 tlr2 dyrk1b grk3 eda cnga2a b3glcta
sema4d prp ahi1 lgr4 ddx39ab nlk1 gpia tgfb1b otx2a dio3a prrx1b brca2 mid1ip1l nocta bsx apol1 stmn2b urb2 ptenb lmx1bb gpib fam49a greb1 ghrl hdac3
ifitm5 pitx3 foxi3a msgn1 id3 bcl2l1 nrp2b fgfrl1a frem2a rag1 dio3b myo1cb sec31a hspb12 ddx27 vps39 tnksb tmc1 slc26a2 slc12a2 tmie akt1 mkxa 799086 gnb5b
sost smtlb chsy1 mycbp2 pcdh1g18 amh med10 myo5b sgca tbx6 mmp11b gh1 cemip2 sox4a actc2 lmo4b egfl7 emx2 aqp8a.1 haus3 smad3b chd7 clint1a mmp9 tmc2a
hmgcs1 LOC101885606 wdr81 dzip1l thpo kdm6bb hmcn2 chuk sox9a sec13 gpr132b enpp2 wt1b dre-mir-183 fgfrl1b smoc2 lhx2b smtnl2 sp7 angptl2b jag1a med24 wnt2 sox32 slc6a3
tet3 nos2b sec63 galr2b dusp6 snapc4 and1 gpx4b nkx2.7 csf3a mxtx2 hhex tshz1 kcnb1 net1 sae1 nr2f1a ppp1r14aa foxe3 otol1a elnb rb1 foxc1b gdnfa soat2
en1a scinlb lnx2a cdk4 hey2 pax7b lamb1a dre-mir-143-1 myh10 lhx9 pak2a scube3 kif11 pcdh18b hmmr s100b cyp11a1.2 six3a scube1 dlx5a selenon id4 snai1a calcr tac1
tmsb4x tcf7 foxi3b canx tbx22 asic4a frem1b lgr6 ascl1a poc1b ak2 prkn fbl cetn4 twist2 pdzrn3a nol9 col4a6 gdf3 urp2 srgap2 hnf4a ptgs2a unc119a1 aldh1a2
pllp dyrk2 cxcr4a popdc2 ucn1 cfl1l ehd3 dkk1b pdlim7 cyp26c1 paf1 mmp2 slc2a2 runx1 uhrf1 rpz zic4 zfyve9a septin7b hey1 plxnd1 rock2a rpl36 jupa nrarpb
metap2b tnfa celsr3 wnt2bb dlx6a lum ripply1 nav3 cdo1 dbx1b cldn5a gnrh2 draxina cdh6 myod1 klf7a wnt4 gsx1 slc26a3.1 foxg1a rnf207b e2f1 plcg1 eve1 nppb
ism1 ltk anln cdh11 smarca4a kiss1ra mafba rab8a irx1a ttpa nr5a1a ptpro exoc5 robo2 crhb mymk zeb1a fbln1 prox1a spry1 tlr3 LOC110438496 six3b vox urp1
irx1b slc26a6l1 rbp4 atp6v1h selp nrarpa scarb2a kank2 cga bcl6aa pax5 nherf1a trpm7 a2m2e cdon angptl1a grk5 isl1a brd2a tpcn2 ntn1a nr5a2 tlr7 usp40 etsrp
lurap1 elmo1 dvl2 nr4a2b tlr8 csrnp1a vrtn crabp2a cxcr4b zbtb16a tgfb1a noto gata2b calb2b sox6 isl2a il7r mir133b elovl4b fdx1 mef2cb klf9 vgll4b nf2b bhmt
ntf3 sfrp1a stac3 rnf213a vgll2a f3b sox17 col14a1a kdm6ba fli1 crabp2b nr1h3 krit1 gja1b dld gpr151 p4ha2 foxc1a hoxd4a neurog3 l1camb dnd1 lnx2b nr3c1 etv4
mustn1a kera ext1c stat3 phox2bb iqgap2 prune2 irx3b myh7 avp park7 wnt11 nxph1 sall4 bhlhe22 bnip3lb fyna guca1c myo6b ptch1 vgll4a fez1 dla igf1ra myt1lb
cart4 tas1r1 trappc11 her11 hsf4 heg1 arl6 spra satb2 atg5 hcrt nectin1b wnt8-2 her15.2 mib1 sox3 usp30 ephb4a apela gnat2 npr2 nkx1-2a pdgfra ifitm1 fzd9b
pikfyve fgf1a vgll4l ntrk2a vim sim1a mapk3 slc6a5 fzd8a elovl4a tfap2c cc2d2a ift38 adrb2a myripb ruvbl1 prkci ildr1b pnrc2 esr2a mmp15a nr2e1 zeb2b mmp11a otx1
chodl arxa etv5a mcoln1a nr0b1 tnksa 100885853 ext1b and2 sox4b mvp prom1b cdkl1 ddc asic4b eaf1 vangl2 vps18 cdx1b nppa fhl1b bhlha15 vdra crim1 st3gal7
atp5if1a tp63 mul2 spred2b ascl1b robo3 egfl6 zeb2a boc LOC100331704 foxi2 acvrl1 cldne rap1b thbs4b ncln znf574 prkcz pknox1.2 cd36 csrp1a opn1sw2 col2a1a ponzr1 crb1
angptl6 elocb slit1a fgf19 edn1 slit2 rfng rax irx3a mlh1 irx7 dtnba sox18 gsdf cebpa fzd2 pthlha osbpl2b aqp1a.1 rbmx cpa5 arnt2 znf503 npy 114379
lhx5 ehd1b dchs1b loxl3b ap1b1 gli2a cfdp1 shbg cntn2 arhgap18 ctcf stm apoa1a mycn noctb med12 flt4 etv5b kirrel2 myo1ea bmp3 fat1a fxyd3 notch3 crmp1
zeb1b nectin1a pax7a itga2b frem2b tmem67 col4a5 ntrk1 ndrg4 p2rx4a ndnl2 edar lepr frem3 gata2a mif slc2a10 alcama pdx1 nom1 ghsra nup62l mapk1 tlr1 mcoln1b
neurod1 scfd1 pvalb7 shox2 tlr20.2 rnf152 zmiz2 her4.2 ndrg1b mecom cntn1a znf703 kcnn1b ntn2 cyp19a1b foxo3b map9 clocka leg1.1 serpine1 amotl2a lrp5 sparc fli1rs gfpt1
atp1b3a inaa wnt8b mtrex lepb myh9a ltbp3 ext1a lama5 cdkn1bb ccdc80 ptges epcam cryaa oca2 dre-mir-137-2 fzd7b lye nkx1-2b pou3f2b ptpn9a kcnk10a gjd2b fzd3a cd2ap
rxfp1 pomca tmem234 ptprfa calr bbs9 pax9 svep1 fgf10b klf2b cart1 ntn1b cyp21a2 smad2 spaw vdrb dmrta2 epas1b hoxb1a hapln1a cdc42 bmp5 nphp4 gpx4a

Set: whole organism
